Disease: autosomal dominant nonsyndromic deafness 66
Species: Xenopus laevis
Database: Alliance of Genome Resources disease annotations
Description: An autosomal dominant nonsyndromic deafness that has material basis in mutation in the CD164 gene on chromosome 6q21.
Identifier: DOID:0110587
Synonyms: autosomal dominant deafness 66; autosomal dominant nonsyndromic hearing loss 66; CD164-RELATED CONDITION; DFNA66
Parent terms: is a autosomal dominant nonsyndromic deafness
Evidence codes: IEA electronic annotation

Associated genes (1):
- cd164.L (CD164 molecule L homeolog): implicated via orthology, IEA based on CD164 (Hsa)
